Organism: Homo sapiens
Source: miEAA, miRWalk Organs mature

microRNAs (1):
- hsa-miR-1-3p

microRNA set: Lymphocytes Null
